# SETDB1 K562 HG19

Organism: Homo sapiens
Source: ChEA3, ENCODE ChIP-seq library
Content: genes bound by the factor in one ENCODE ChIP-seq experiment

Putative targets (2803):
AAGAB, AATF, ABCA17P, ABCA3, ABCA5, ABCB8, ABCC4, ABHD10, ABHD13, ABHD14A, ABHD14A-ACY1, ABHD5, ABHD8, ABI1, ABT1, ACAD9, ACADS, ACADSB, ACAP2, ACAT1, ACAT2, ACBD6, ACER3, ACHE, ACO1,
ACO2, ACOT9, ACOX3, ACP1, ACP2, ACP5, ACTL8, ACTN2, ACTN4, ACTR3B, ACTR3C, ACTR8, ACVR2B, ACYP2, ADAMTS3, ADAR, ADARB1, ADAT2, ADI1, ADNP, ADO, ADPGK, ADSL, ADSS2, AEBP2,
AFF4, AFG1L, AFG3L1P, AFG3L2, AGBL3, AGGF1, AGK, AGL, AGPAT5, AGPS, AHCYL2, AIF1L, AIP, AK2, AKAP10, AKAP11, AKIRIN1, AKIRIN2, AKR1A1, AKR1E2, ALDH5A1, ALG14, ALG5, ALG6, ALG8,
ALKBH3, AMACR, AMN1, AMZ2, AMZ2P1, ANAPC10, ANAPC16, ANGEL1, ANGEL2, ANKHD1, ANKHD1-EIF4EBP3, ANKMY2, ANKRA2, ANKRD13C, ANKRD13C-DT, ANKRD18DP, ANKRD26, ANKRD30BL, ANKRD34A, ANKRD46, ANKRD49, ANKS1A, ANLN, ANO6, ANP32B,
AP1AR, AP1G1, AP2B1, AP3B1, AP3M2, AP4B1, APBB3, APC, APEX1, API5, APOBEC3B, APOBEC3C, ARB2A, ARF1, ARF3, ARF4, ARFGAP3, ARFGEF2, ARFIP1, ARFRP1, ARHGAP18, ARHGAP22, ARHGAP4, ARHGDIA, ARHGEF10,
ARID4B, ARL1, ARL2, ARL2-SNX15, ARL2BP, ARL4A, ARL5A, ARL5B, ARL6, ARL6IP1, ARL8B, ARMC10, ARMC2, ARMC3, ARMC6, ARNT, ARPC1A, ARPP19, ARRB2, ARRDC3, ARSK, ARV1, ASAH2B, ASB8, ASCC3,
ASCL2, ASH2L, ASNSD1, ASXL2, ATF2, ATF4, ATF7IP2, ATG10, ATG16L1, ATG4C, ATG5, ATG7, ATL3, ATOSA, ATOX1, ATP1A1, ATP1A1-AS1, ATP1B3, ATP23, ATP2A1, ATP2B4, ATP2C1, ATP5F1B, ATP5F1C, ATP5F1D,
ATP5F1E, ATP5MC1, ATP5MC2, ATP5MC3, ATP5MG, ATP5PD, ATP5PF, ATP6V0A1, ATP6V0D1, ATP6V0E1, ATP6V0E2, ATP6V1C1, ATP6V1D, ATP6V1E1, ATP6V1E2, ATP6V1G1, ATP6V1G2, ATP6V1H, ATP9B, ATR, ATXN2, AUP1, AURKAIP1, AURKC, AVEN,
AZI2, B3GALNT2, B3GALT6, B4GALT7, BABAM1, BAG2, BAGE, BAGE2, BAGE3, BAGE4, BAGE5, BAIAP2L1, BARHL2, BATF3, BAZ1B, BBS1, BBS12, BBS5, BBS7, BCAS2, BCAS4, BCCIP, BCDIN3D, BCKDHB, BCL2L11,
BCOR, BCR, BDH2, BDP1, BEST4, BET1, BEX4, BFAR, BLCAP, BLOC1S4, BLOC1S6, BLZF1, BMP8A, BMP8B, BMS1, BNIP1, BNIP2, BOD1L1, BORA, BORCS5, BORCS8, BORCS8-MEF2B, BPNT1, BRCA2, BRIP1,
BRMS1, BSDC1, BSG, BTBD1, BTBD10, BTRC, BUB1, BUB3, BUD13, BUD23, C1D, C2CD2, C2CD3, C2CD5, CAB39, CACYBP, CAHM, CALCOCO1, CALCOCO2, CALM2, CALU, CAMTA1, CAPN7, CAPNS1, CAPRIN1,
CAPRIN2, CAPZA2, CARS1, CASD1, CASP2, CASP3, CASP6, CBLL1, CBR4, CBS, CBX1, CBY1, CBY3, CC2D1A, CC2D1B, CCAR1, CCAR2, CCDC107, CCDC112, CCDC116, CCDC126, CCDC127, CCDC138, CCDC142, CCDC148,
CCDC163, CCDC169, CCDC169-SOHLH2, CCDC191, CCDC197, CCDC25, CCDC43, CCDC47, CCDC51, CCDC59, CCDC71, CCDC71L, CCDC8, CCDC85C, CCDC87, CCDC88C, CCDC90B, CCIN, CCNB1, CCNB2, CCNE2, CCNG1, CCNJ, CCNK, CCNL1,
CCNT1, CCNT2, CCPG1, CCR10, CCRL2, CCSER2, CCT4, CCT6B, CCT8, CD37, CD47, CDADC1, CDC123, CDC27, CDC37, CDC37L1, CDC42SE1, CDC45, CDC50A, CDCA2, CDCA7, CDCA8, CDK10, CDK11A, CDK11B,
CDK12, CDK16, CDK19, CDK20, CDK5RAP1, CDK5RAP3, CDK6, CDK7, CDKAL1, CDKL3, CDKN1C, CDKN2AIP, CELF1, CENPC, CENPF, CENPS, CENPS-CORT, CENPU, CENPW, CEP164, CEP19, CEP20, CEP250, CEP290, CEP295,
CEP350, CEP41, CEP57L1, CEP72, CEP89, CERS6, CES2, CES4A, CFAP97, CFDP1, CHAC2, CHAMP1, CHCHD1, CHCHD2, CHCHD5, CHCHD7, CHD1L, CHD2, CHMP3, CHMP4B, CHP1, CHPT1, CHRAC1, CHST2, CHTOP,
CHURC1, CHURC1-FNTB, CIAO1, CIAO2A, CIAO2B, CIAPIN1, CILK1, CIRSR, CISD2, CITED2, CKAP2, CKLF, CKLF-CMTM1, CLASRP, CLCC1, CLCN7, CLDN12, CLNS1A, CLPB, CLSPN, CLTB, CLTC, CMPK2, CMTR2, CNDP2,
CNEP1R1, CNIH1, CNKSR3, CNOT7, CNOT9, CNPPD1, CNPY4, COA7, COG8, COIL, COL6A4P1, COL9A2, COLGALT2, COMMD1, COMMD10, COMMD2, COMMD4, COMMD6, COMMD9, COMTD1, COPB1, COPB2, COPE, COPS4, COPS6,
COQ3, COQ5, COQ8A, CORO1C, COX11, COX16, COX17, COX5B, COX6B1, COX7A2, COX7A2L, COX7C, COXFA4, CPAP, CPD, CPEB1, CPPED1, CPQ, CR2, CRBN, CRCP, CREB1, CREB3L2, CREB3L4, CREBL2,
CRELD1, CRKL, CRLS1, CROCCP2, CRTC1, CSNK1G1, CSPP1, CSRNP2, CSTF2, CSTF2T, CSTF3, CTDSPL, CTF1, CTH, CTNNB1, CTNNBL1, CTPS1, CTR9, CTSH, CUEDC2, CUTA, CWC15, CWC25, CYB561, CYB561D2,
CYB5D2, CYP20A1, CYP2R1, CYP3A5, CYP4V2, CYP51A1, CYRIB, DAGLB, DAP, DAPK3, DARS1, DBF4, DBF4B, DBI, DBP, DBT, DCAF11, DCAF16, DCAF4, DCAF5, DCAF8, DCDC1, DCK, DCLRE1B, DCP1A,
DCTN4, DCTN5, DCTN6, DCUN1D5, DDA1, DDHD1, DDHD2, DDX11L2, DDX18, DDX19A, DDX31, DDX39B, DDX46, DDX50, DDX55, DEAF1, DEK, DENND1B, DENR, DEPDC5, DEPDC7, DERL1, DERL2, DERL3, DESI2,
DFFA, DGCR6L, DGCR8, DGKE, DGUOK, DHCR24, DHDDS, DHRS4, DHRS7B, DHTKD1, DHX15, DHX33, DHX40, DHX8, DIABLO, DICER1, DICER1-AS1, DIMT1, DIO3, DIS3, DIS3L2, DISP1, DIXDC1, DKKL1, DLD,
DLK2, DLX1, DMAC2, DMAC2L, DMAP1, DMRTB1, DMXL1, DNA2, DNAAF1, DNAAF2, DNAAF5, DNAH14, DNAJA2, DNAJB6, DNAJB9, DNAJC10, DNAJC11, DNAJC16, DNAJC2, DNAJC24, DNAJC28, DNAJC3, DNAJC5, DNASE2, DNLZ,
DNM1L, DNMT1, DNTTIP1, DOP1A, DPH1, DPH6, DR1, DRAM1, DRG1, DRG2, DROSHA, DSCR4, DTD1, DTL, DTWD1, DTWD2, DTYMK, DUS2, DUS3L, DUSP11, DUSP22, DUSP23, DUSP4, DUT, DYNC1LI1,
DYNC2H1, DYNC2I2, DYNLL1, DYNLRB2, DYNLT2, DYNLT2B, E2F5, E2F6, EAF1, EAPP, EBLN3P, EBP, ECE2, ECHDC3, ECI1, ECSIT, EDEM1, EEF1AKMT2, EEFSEC, EFCAB11, EFCAB7, EFHC1, EGLN3, EI24, EID1,
EID2, EID2B, EIF2B1, EIF2B3, EIF2B5, EIF2D, EIF2S3, EIF3B, EIF3D, EIF3E, EIF3G, EIF3H, EIF3J, EIF3L, EIF3M, EIF4E2, EIF4EBP1, EIF4EBP2, EIF4EBP3, EIF4G3, EIF4H, EIF5A2, EIF5B, EIPR1, ELAC2,
ELAVL3, ELK1, ELMOD2, ELMOD3, ELOC, ELOVL2, ELOVL3, EMC1, EMC3, EMC4, ENDOD1, ENKUR, ENO1, ENO1-AS1, ENOPH1, ENOSF1, ENSA, ENTPD3-AS1, ENTPD4, ENTPD5, ENY2, EPC1, EPG5, EPM2A, EPM2AIP1,
EPRS1, ERAL1, ERCC4, ERCC5, ERCC6L2-AS1, ERGIC3, ERICH6, ERLIN1, ERMN, ERP44, ERRFI1, ESCO1, ESCO2, ESF1, ESYT1, ESYT2, ETFDH, ETNK1, ETS2, ETV4, EXD1, EXO1, EXO5, EXOC2, EXOC3,
EXOC7, EXOSC10, EXOSC3, EXOSC5, EXOSC7, EXPH5, EZH2, EZR, F5, FAAH, FABP5P3, FAF1, FAM110A, FAM111A, FAM114A2, FAM133B, FAM13A, FAM13B, FAM149B1, FAM153CP, FAM168B, FAM24B, FAM32A, FAM53A, FAM53B,
FAN1, FANCF, FANCI, FANCL, FANCM, FANK1, FAR1, FASN, FASTKD1, FASTKD4, FASTKD5, FAU, FBXL12, FBXL13, FBXL15, FBXL17, FBXL5, FBXL9P, FBXO22, FBXO4, FBXO42, FBXO46, FBXO5, FBXW11, FBXW8,
FBXW9, FCHO2, FDFT1, FDX2, FDXACB1, FEM1B, FEM1C, FGD2, FGFR1OP2, FH, FIBCD1, FIBP, FITM2, FKBP10, FKBP14, FKBP3, FKBP9, FKTN, FLYWCH1, FMNL3, FNDC3A, FNIP1, FNTA, FNTB, FOSL1,
FOXD3, FOXL2, FOXRED2, FPGT, FPGT-TNNI3K, FRG1, FRG1BP, FSCN1, FSIP1, FTO, FTSJ1, FTSJ3, FUCA2, FUNDC1, FUT4, FXR2, FYRD1, FZD1, FZD5, FZD8, FZD9, G3BP1, GABPA, GABPB1, GABPB1-IT1,
GALNT11, GALNT4, GANAB, GAR1, GATAD2A, GATC, GBA1, GBF1, GCAT, GCC1, GCFC2, GCHFR, GCLM, GDAP2, GEMIN5, GEMIN6, GEMIN8, GET1, GFER, GFM1, GFUS, GGA2, GGACT, GGCT, GHITM,
GINS3, GJD4, GK5, GLB1, GLB1L2, GLO1, GLS, GLT8D1, GMDS, GMFB, GMPS, GNA13, GNB1L, GNB4, GNL2, GNL3L, GNPAT, GNPDA2, GOLGA4, GOLGB1, GOLIM4, GOLM2, GON4L, GOPC, GORAB,
GORASP2, GOSR1, GOT2, GP1BB, GPAM, GPATCH11, GPATCH3, GPC2, GPC5, GPC6, GPD1L, GPHN, GPN3, GPR155, GPR176, GPR180, GPSM2, GRK4, GRPEL2, GSDMD, GSPT1, GSS, GTF2A2, GTF2H1, GTF2H5,
GTF3A, GTF3C1, GTF3C3, GTF3C4, GTF3C5, GTPBP10, GTSE1, GUF1, GUK1, GUSB, GUSBP11, GXYLT1, H1-10, H1-10-AS1, H19, H2AC12, H2AC7, H2AZ1, H2BC21, H3-3B, H3C1, H3C4, H4C1, H4C9, HABP4,
HACE1, HACL1, HASPIN, HAUS2, HAUS5, HAX1, HBQ1, HCFC2, HDAC2, HDAC4, HDHD5-AS1, HEATR1, HEBP2, HECTD2, HECTD3, HEMK2, HES4, HES6, HEXA, HEY2, HIBADH, HIPK2, HIRA, HLCS, HLF,
HLTF, HM13, HMBOX1, HMG20A, HMGA1, HMGCL, HMGN1, HMGN3, HMGXB3, HMX3, HNRNPA0, HNRNPA3, HNRNPC, HNRNPDL, HNRNPF, HNRNPH3, HNRNPM, HNRNPU, HNRNPUL2, HNRNPUL2-BSCL2, HOXC13, HPD, HPS1, HPS3, HPS4,
HPS5, HRAS, HSBP1, HSD11B1L, HSD17B10, HSD17B11, HSDL2, HSF2BP, HSPA5, HSPA9, HSPB7, HSPBP1, HSPE1, HSPE1-MOB4, HTATSF1, HTRA2, HUS1, HYAL3, HYCC2, IBA57, ICAM4, IDI1, IER3IP1, IER5, IFI30,
IFNAR1, IFRD2, IFT22, IFT25, IFT46, IFT56, IFT70A, IFT70B, IFT88, IGF1R, IGF2BP2, IK, IMP4, IMPACT, INO80B, INO80B-WBP1, INPP5B, INPP5K, INSIG1, INTS13, INTS4, INTS5, INTS7, IPO11, IPO4,
IPO7, IQCB1, IQCH, IRAG1-AS1, IRF2BP2, IRX5, ISCA1, ISG15, ISL2, ITCH, ITGB3BP, IVNS1ABP, IWS1, JAK2, JMJD1C, JMJD4, JMJD8, JPX, JUN, KANSL3, KAT2B, KAT5, KATNAL1, KBTBD4, KBTBD6,
KBTBD7, KCNH1, KCNQ1OT1, KCNQ5, KCTD11, KDM1A, KDM3A, KDM3B, KDM4A, KDM4C, KDM7A, KEAP1, KHDC4, KHSRP, KIAA0319, KIAA0825, KIAA1143, KIAA1191, KIAA1328, KIAA1586, KIF14, KIF15, KIF18B, KIF20B, KIF2A,
KIF3A, KIFAP3, KLF11, KLF4, KLF9, KLHDC1, KLHDC4, KLHDC9, KLHL11, KLHL12, KLHL17, KLHL20, KLHL22, KLHL41, KLHL5, KNL1, KPNA3, KPNA4, KPNB1, KRABD3, KRR1, KRT8, KRTCAP2, KTI12, KXD1,
L2HGDH, LACTB2, LAMB1, LAMP1, LAMTOR1, LAMTOR2, LAPTM4B, LARP1B, LARP7, LARS1, LARS2, LCLAT1, LCMT2, LCN8, LDLR, LEMD3, LENG1, LEP, LETMD1, LGALS8-AS1, LIAS, LIG1, LIG4, LIMD1, LIN54,
LIN7C, LIN9, LINC00265, LINC00410, LINC00471, LINC00526, LINC00921, LINC01194, LINC01530, LIPT1, LMBRD2, LMO2, LMOD1, LMTK2, LNPK, LOH12CR2, LONRF2, LRBA, LRCH3, LRG1, LRIF1, LRP12, LRRC28, LRRC56, LRRC57,
LRRC58, LRRC59, LRRC61, LRRC8B, LRRIQ1, LRRIQ3, LSG1, LSM1, LSM10, LSM14A, LSM7, LSR, LTN1, LTO1, LTV1, LUC7L2, LUC7L3, LUZP1, LYAR, LYPLAL1, LYSMD1, LYSMD3, LZTFL1, LZTR1, M6PR,
MAB21L2, MACROH2A1, MAGEB2, MAGOH, MAN1A2, MAN2A1, MANEA, MAP1LC3B, MAP3K12, MAP3K5, MAP4K5, MAPDA, MAPK1, MAPK14, MAPK6, MAPT, MARCHF3, MARCHF5, MARCHF8, MARF1, MARS1, MAST2, MAT2A, MATCAP2, MBD2,
MBIP, MBLAC2, MBOAT2, MBTPS1, MCAT, MCCC1, MCCC2, MCIDAS, MCM3AP, MCM4, MCOLN1, MDM2, MDM4, MDP1, ME1, MEAK7, MECR, MED17, MED18, MED19, MED20, MED23, MED26, MED27, MED28,
MED31, MED4, MED7, MED9, MEG3, MELTF-AS1, MEN1, MEPCE, MESTIT1, METAP2, METTL1, METTL15, METTL22, METTL2A, METTL2B, METTL3, METTL4, METTL6, METTL9, MFAP1, MFAP3, MFAP3L, MFN1, MGA, MIA3,
MIF4GD, MIGA1, MIMS1, MINDY3, MINK1, MIPEP, MIR1247, MIR155, MIR17, MIR17HG, MIR18A, MIR193A, MIR19A, MIR19B1, MIR20A, MIR3175, MIR3190, MIR3191, MIR3193, MIR339, MIR3610, MIR3655, MIR4273, MIR4515, MIR4647,
MIR4683, MIR4750, MIR4781, MIR632, MIR663A, MIR663B, MIR760, MIR9-3, MIR92A1, MIRLET7I, MIS12, MIS18A, MIS18BP1, MKRN1, MLF1, MLF2, MLH1, MLH3, MLLT10, MLLT11, MLXIP, MLYCD, MMAA, MNAT1, MNS1,
MOK, MON1A, MON2, MORC2, MORF4L2, MOSPD3, MPDU1, MPHOSPH6, MPZL3, MRPL15, MRPL17, MRPL18, MRPL19, MRPL22, MRPL3, MRPL32, MRPL38, MRPL39, MRPL40, MRPL44, MRPL45P2, MRPL46, MRPL49, MRPL52, MRPL54,
MRPL57, MRPS10, MRPS11, MRPS15, MRPS16, MRPS2, MRPS21, MRPS25, MRPS28, MRPS30, MRPS31, MRPS33, MRPS9, MRS2, MRTO4, MS4A3, MSH2, MSL2, MSL3B, MSMO1, MST1P2, MT1X, MT2A, MTCH2, MTERF1,
MTERF3, MTF2, MTFR1, MTG1, MTHFD2, MTHFS, MTHFSD, MTM1, MTMR6, MTMR9, MTR, MTX2, MUL1, MYCL, MYL12A, MYLIP, MYO19, MYO1D, MYORG, MZT1, N4BP2L2, NAA15, NAA16, NAA25, NAA30,
NAA38, NAA50, NAA80, NAAA, NABP2, NADK2, NAE1, NAF1, NAGA, NAGK, NALF1, NANP, NAP1L1, NAP1L4, NAPA, NAPEPLD, NARS1, NARS2, NAT9, NAXD, NBAS, NBN, NBPF1, NCAPG, NCAPH,
NCOA3, NCOA4, NCOR1, NCSTN, NDC1, NDC80, NDFIP1, NDRG3, NDUFA1, NDUFA2, NDUFA3, NDUFA5, NDUFA6, NDUFA7, NDUFA9, NDUFAB1, NDUFAF1, NDUFB10, NDUFB2, NDUFB3, NDUFB4, NDUFB6, NDUFB9, NDUFS3, NDUFS5,
NDUFS6, NDUFV3, NECAP1, NECAP2, NEDD1, NEFH, NEK1, NEK3, NEK4, NEK9, NEMF, NEMP2, NETO2, NFKBIL1, NFX1, NFXL1, NGLY1, NGRN, NHLRC3, NHP2, NICN1, NIPA2, NIPAL3, NIPBL, NKAP,
NKIRAS1, NKTR, NKX3-2, NLE1, NME6, NME7, NMI, NMNAT1, NMT1, NOAZFP, NOB1, NOC2L, NOC3L, NOCT, NOL10, NOL12, NOL7, NOP10, NOP14, NOP2, NOP53, NOS3, NPHP1, NPHP4, NPL,
NPLOC4, NPRL3, NR1D1, NR1D2, NR2C1, NRBF2, NSD3, NSL1, NSMCE1, NSMCE2, NSRP1, NSUN5, NT5DC3, NTMT1, NUBP1, NUBP2, NUBPL, NUDC, NUDCD1, NUDCD3, NUDT15, NUDT19, NUDT8, NUF2, NUFIP1,
NUP107, NUP153, NUP210, NUP214, NUP42, NUP43, NUP54, NUP58, NUP85, NUP88, NVL, NXF1, OAS3, OAZ1, OCIAD1, ODAD4, ODC1, OGFOD1, OGT, OLA1, OMA1, OPA3, OR1F1, OR2L13, OR4K17,
ORAI1, ORC5, ORMDL1, OSTM1, OTUD3, OTUD4, OTUD7B, OXCT1, OXR1, P3H4, PA2G4, PAAF1, PABIR3, PABPC4, PACC1, PAICS, PAIP2, PAK1IP1, PALB2, PANK3, PANX1, PAPOLG, PAQR3, PAQR9, PARL,
PARP12, PARP2, PARP3, PARP6, PAXBP1, PBLD, PC, PCED1A, PCIF1, PCM1, PCMT1, PCNA-AS1, PCNP, PDCD11, PDCD2L, PDCD5, PDCD6, PDCD7, PDCL3, PDE12, PDE1A, PDE3B, PDE7A, PDHA1, PDIA4,
PDIA6, PDP2, PDSS2, PDZD8, PEF1, PELI1, PEMT, PER3, PERP, PET117, PEX10, PEX2, PEX6, PEX7, PFAS, PFDN1, PFKM, PGAP2, PGBD4, PGD, PGGT1B, PHAX, PHC3, PHF20, PHF20L1,
PHKG2, PHLDA2, PHLDB1, PHLPP1, PHOSPHO2, PI4K2B, PI4KA, PIBF1, PIERCE2, PIGA, PIGK, PIGL, PIGP, PIGU, PIGW, PIGY, PIGZ, PIH1D1, PIK3C3, PIK3CA, PIK3R1, PIK3R3, PIM3, PIP4K2A, PIP5K1A,
PITHD1, PJA2, PJVK, PKD2L2, PKN2, PKN3, PKP4, PLA2G15, PLEKHA8P1, PLEKHG4, PLIN3, PLK4, PLLP, PLRG1, PLS1, PMM2, PMPCB, PMS2P4, PMVK, PNKD, PNKP, PNLDC1, PNPLA4, PNPLA8, PNRC1,
PNRC2, POC1B, POC1B-GALNT4, POGK, POGLUT3, POLDIP2, POLDIP3, POLE, POLE3, POLE4, POLG2, POLH, POLK, POLR1C, POLR1E, POLR1F, POLR1H, POLR2A, POLR2F, POLR2K, POLR2L, POLR2M, POLR3F, POLR3G, POM121,
POM121C, POMT1, POP1, POP4, POR, POT1, POU4F1, PPA2, PPCDC, PPCS, PPHLN1, PPIA, PPID, PPIF, PPIG, PPIH, PPIL2, PPIL6, PPM1F, PPME1, PPOX, PPP1R12C, PPP1R15B, PPP1R35, PPP1R3B,
PPP1R3E, PPP1R42, PPP1R8, PPP3CC, PPP6C, PPT1, PPWD1, PRAME, PRDX4, PRDX5, PRECSIT, PRELID3B, PRIM2, PRKAB2, PRKAR1B, PRKCI, PRKDC, PRKN, PRKRA, PRMT3, PRMT6, PRMT7, PRPF18, PRPF3, PRPF31,
PRPF8, PRPH2, PRPS1, PRR13, PRR14L, PRSS30P, PRSS38, PSAT1, PSMA1, PSMA4, PSMA5, PSMB4, PSMB5, PSMB7, PSMC1, PSMD11, PSMD3, PSMD4, PSMD5, PSMD7, PSMG1, PSMG3-AS1, PSPH, PTAR1, PTCD1,
PTCD2, PTDSS1, PTER, PTGES, PTGES3, PTH2, PTMA, PTP4A1, PTP4A2, PTPN11, PTPN4, PTPN6, PUM1, PUS7, PUS7L, PWP1, PWWP2A, QKI, QPCTL, QTMAN, QTRT1, RAB12, RAB14, RAB23, RAB32,
RAB33B, RAB35, RAB3A, RAB3GAP2, RAB4A, RAB5A, RAB8B, RABAC1, RABGAP1, RABGAP1L, RABGEF1, RABGGTB, RABL3, RACGAP1, RAD1, RAD21, RAD50, RAD51, RAD51AP2, RAD52, RAD54B, RAD9B, RALBP1, RALGAPB, RALGPS1,
RAMAC, RANBP1, RANBP2, RANBP3, RAP2B, RAPGEF3, RAPGEF6, RARS1, RASAL2, RASL11B, RBAK, RBBP4, RBM12B, RBM14, RBM14-RBM4, RBM18, RBM20, RBM25, RBM26-AS1, RBM27, RBM33, RBM34, RBM39, RBM43, RBM45,
RBM48, RBM5, RBM8A, RBPJ, RBSN, RBX1, RC3H2, RCC1, RCC2, RCE1, RCHY1, RECQL, RECQL4, RECQL5, REEP3, REL, RELN, REPIN1, RETREG2, REXO4, RFC1, RFC2, RFESD, RGL2, RGS2,
RGS5, RHBDD1, RHBDD3, RHEB, RIC8B, RIDA, RIF1, RILP, RIOK1, RIT1, RLF, RMDN1, RMND1, RNASEH1, RNASEH1-DT, RNASEH2C, RNASET2, RNF13, RNF130, RNF141, RNF149, RNF183, RNF19A, RNF2, RNF32,
RNF34, RNF4, RNF41, RNF6, RNF8, RNGTT, RNMT, RNU11, RNU12, RNU4ATAC, RNU6ATAC, RO60, ROPN1L, RP9P, RPA2, RPAP3, RPF1, RPF2, RPIA, RPL10A, RPL14, RPL15, RPL21, RPL21P28, RPL22L1,
RPL23A, RPL26, RPL3, RPL30, RPL31, RPL36, RPL36AL, RPL37A, RPL38, RPL41, RPL5, RPL9, RPLP0, RPP25, RPP38, RPP40, RPRD1B, RPS13, RPS14, RPS15A, RPS20, RPS24, RPS27, RPS3A, RPS4X,
RPS6, RPS6KB2, RPS7, RPS8, RPUSD3, RPUSD4, RRAGB, RRBP1, RRM1, RRM2B, RRN3, RRP15, RRP1B, RRS1, RSBN1, RSL1D1, RSL24D1, RSPH3, RSU1, RTCA, RTN3, RTTN, RUFY2, RWDD3, RYBP,
S100A13, S100A4, SAAL1, SACK1D, SAE1, SAFB2, SAGE1, SAMHD1, SAP30, SAP30BP, SAR1A, SAR1B, SARNP, SAT1, SAYSD1, SCAF11, SCAF8, SCAMP1, SCAMP3, SCAND1, SCARNA16, SCARNA2, SCFD2, SCG5, SCLT1,
SCLY, SCNM1, SCRIB, SDAD1, SDF2L1, SDF4, SDHA, SDHAF3, SDHB, SDR39U1, SEC13, SEC14L1, SEC22B, SEC23IP, SEC24D, SEC31A, SEC61A1, SEC61B, SECISBP2, SECISBP2L, SECTM1, SEH1L, SELENOK, SELENOO, SELENOT,
SELENOW, SEM1, SEMA3A, SEMA6C, SEMA7A, SENP1, SENP2, SEPSECS, SEPTIN11, SEPTIN2, SEPTIN7, SEPTIN7P2, SERAC1, SERBP1, SERINC3, SERP1, SERTAD1, SETD4, SETMAR, SF3A3, SF3B5, SFMBT2, SFSWAP, SFT2D2, SFXN2,
SFXN4, SGO1, SGO2, SGPP1, SGSM3, SGTA, SH2D4B, SH3GLB1, SH3RF1, SH3YL1, SHMT1, SHOX2, SHTN1, SIGLEC6, SIKE1, SIL1, SIRAL1, SIRT2, SIVA1, SIX4, SKA1, SKA3, SKAP2, SKP2, SLBP,
SLC16A1, SLC16A3, SLC19A2, SLC1A5, SLC20A1, SLC25A13, SLC25A16, SLC25A28, SLC25A3, SLC25A36, SLC25A38, SLC25A39, SLC25A4, SLC25A40, SLC25A44, SLC25A46, SLC25A53, SLC26A2, SLC30A1, SLC30A5, SLC30A6, SLC31A1, SLC33A1, SLC33A2, SLC35B2,
SLC35B3, SLC35B4, SLC35D2, SLC35D4, SLC35E3, SLC35F5, SLC37A3, SLC37A4, SLC38A1, SLC39A14, SLC3A2, SLC44A1, SLC5A2, SLC5A6, SLC60A2, SLC67A2, SLC71A1, SLC7A11, SLC7A5P2, SLC7A6OS, SLC9A8, SLC9B1, SLIRP, SLTM, SMAD4,
SMAD5, SMARCA5, SMARCC1, SMC4, SMCR8, SMG5, SMG7, SMG7-AS1, SMG8, SMG9, SMIM11, SMPD2, SMU1, SMYD2, SNAI1, SNAP29, SNAPC5, SND1, SNF8, SNHG12, SNHG20, SNHG3, SNHG5, SNHG6, SNIP1,
SNORA14B, SNORA16A, SNORA44, SNORA61, SNORA80B, SNORD54, SNRNP200, SNRNP48, SNRPB2, SNRPD1, SNRPE, SNRPF, SNX11, SNX14, SNX15, SNX16, SNX18, SNX19, SNX24, SNX3, SNX5, SOAT1, SOCS1, SOCS2, SOCS4,
SOHLH2, SOWAHD, SP3, SP5, SP9, SPAST, SPATA4, SPCS2, SPG21, SPHK1, SPHK2, SPNS1, SPOPL, SPPL2B, SPRY1, SPRY2, SQLE, SRBD1, SRFBP1, SRGN, SRP19, SRP9, SRPK1, SRRD, SRRM2,
SRRM3, SRSF1, SRSF10, SRSF5, SRSF9, SS18, SSB, SSBP1, SSBP2, SSR1, SSR3, SSR4P1, SSU72, ST20, ST20-MTHFS, ST3GAL3, ST6GAL1, STAG1, STAG3, STAM2, STAMBP, STARD9, STAT1, STAT3, STAU2,
STEAP1B, STIL, STIM2, STK11IP, STK25, STK26, STK38L, STK4, STRADB, STRIP1, STT3B, STX12, STX16, STX16-NPEPL1, SUB1, SUCLA2, SUGP2, SUMF1, SUMF2, SUMO2, SUMO3, SUPT3H, SUPV3L1, SVBP, SWT1,
SYAP1, SYCE2, SYCP2, SYK, SYNCRIP, SYNGAP1, SYNRG, SYP, SYPL1, SYT10, SYT11, TAB1, TADA3, TAF11, TAF13, TAF1A, TAF1C, TAF4B, TAF7, TAF9B, TALDO1, TAMM41, TARBP2, TARS1, TASOR,
TASOR2, TASP1, TATDN1, TATDN2, TATDN3, TAX1BP3, TBC1D13, TBC1D15, TBC1D19, TBC1D20, TBCB, TBCC, TBCD, TBK1, TBL2, TBP, TBXAS1, TCEANC2, TCERG1, TCF12, TCF24, TCP1, TCTA, TCTN1, TDG,
TDP2, TDRD3, TEAD3, TEKT4P2, TERC, TES, TEX19, TEX22, TEX28, TEX9, TFAM, TFG, TFRC, THAP1, THAP11, THAP2, THAP5, THAP6, THAP7, THAP7-AS1, THAP9, THEM4, THNSL1, THOC2, THOC5,
THOP1, THPO, THRAP3, THUMPD3, TIGD1, TIGD2, TIGD7, TIMELESS, TIMM10, TIMM13, TIMM22, TIMM8A, TIMM9, TIMMDC1, TIPARP, TIPARP-AS1, TIPIN, TK1, TK2, TKTL1, TLR5, TM4SF1, TM4SF19, TM4SF19-DYNLT2B, TM7SF3,
TMBIM4, TMCO1, TMED1, TMED5, TMED7, TMED7-TICAM2, TMED9, TMEM101, TMEM106B, TMEM106C, TMEM109, TMEM117, TMEM126B, TMEM135, TMEM14A, TMEM14B, TMEM165, TMEM167A, TMEM168, TMEM175, TMEM179B, TMEM185B, TMEM186, TMEM192, TMEM216,
TMEM33, TMEM41A, TMEM44, TMEM50B, TMEM59, TMEM64, TMEM70, TMEM79, TMEM80, TMEM87A, TMPO, TMSB10, TMSB4X, TMX3, TMX4, TNFAIP1, TNFRSF10A, TNFRSF8, TNKS, TOGARAM1, TOLLIP, TOMM20, TOMM34, TOMM40, TOMM5,
TOMM70, TOP2B, TOP3B, TOR1A, TOR1B, TOR2A, TOX4, TP53INP2, TPGS2, TPH2, TPK1, TPP1, TPR, TPRKB, TPTEP1, TRA2B, TRAK2, TRAM1, TRANK1, TRAPPC11, TRAPPC12, TRAPPC2B, TRAPPC4, TRAPPC6B, TRAPPC8,
TRDMT1, TRIAP1, TRIM21, TRIM25, TRIM37, TRIM38, TRIM4, TRIM44, TRIM45, TRIM5, TRIM59, TRIM68, TRIP11, TRIP13, TRIP4, TRIT1, TRMT11, TRMT112, TRMT1L, TRMT2A, TRMT44, TRMT6, TRMT61B, TRNAU1AP, TRNT1,
TRPM7, TSEN15, TSGA10, TSLIG1, TSLIG3B, TSN, TSNAX, TSNAX-DISC1, TSR2, TSSC4, TTC14, TTC17, TTC23, TTC23L, TTC27, TTC3, TTC33, TTC5, TTC9C, TTI1, TTLL11, TUBB2A, TUBB6, TUBE1, TUBGCP3,
TUBGCP5, TUFT1, TUG1, TULP3, TUT1, TWSG1, TXLNA, TXNDC9, TXNL1, TYW3, U2AF1, UAP1, UBA2, UBA52, UBAC1, UBAP1, UBB, UBC, UBE2A, UBE2B, UBE2D2, UBE2D3, UBE2D4, UBE2G1, UBE2G2,
UBE2K, UBE2Q1, UBE2T, UBE2V2, UBE2Z, UBE3A, UBE3D, UBE4A, UBE4B, UBL5, UBL7, UBLCP1, UBOX5, UBQLN1, UBR1, UBR2, UCHL5, UEVLD, UFD1, UFL1, UGGT1, UGGT2, UHRF2, ULBP1, UMPS,
UNC13D, UNC45A, UNC5B, UPF2, UPF3A, UPP1, UQCRB, UQCRFS1, UQCRH, UQCRQ, URGCP, USO1, USP1, USP15, USP3, USP30, USP48, USP53, USP8, USPL1, UTP11, UTP14A, UTP15, UTP20, UTP25,
UTP3, VAMP1, VAMP4, VANGL1, VCAN, VCPKMT, VDAC3, VIM, VIRMA, VKORC1, VMA21, VPS13B, VPS13C, VPS16, VPS25, VPS26A, VPS26C, VPS29, VPS33A, VPS33B, VPS36, VPS37A, VPS4A, VPS4B, VPS50,
VPS53, VPS54, VPS72, VPS8, VRK2, VRK3, VTA1, VTRNA1-1, VTRNA1-3, WAPL, WASHC2C, WASHC5, WASL, WDR11, WDR18, WDR19, WDR24, WDR27, WDR31, WDR33, WDR36, WDR4, WDR41, WDR48, WDR70,
WDR74, WDR75, WDR81, WDR89, WDSUB1, WDTC1, WFDC3, WIPI2, WRAP53, WRNIP1, WT1, WT1-AS, WTAP, XBP1, XK, XKR9, XPNPEP3, XPO5, XPOT, XRCC2, XRCC4, XRCC5, XRN1, XRRA1, XTBD1,
XYLB, YBEY, YDJC, YEATS4, YES1, YIF1B, YIPF3, YIPF4, YIPF5, YJU2, YKT6, YPEL1, YPEL3, YTHDC1, YTHDC2, YTHDF2, YTHDF3, YWHAG, YWHAZ, ZBED11, ZBED5, ZBED8L, ZBTB17, ZBTB33, ZBTB35,
ZBTB4, ZBTB40, ZBTB43, ZBTB49, ZC3H10, ZC3H13, ZC3H3, ZC3HAV1, ZCCHC17, ZCCHC4, ZCCHC7, ZCCHC8, ZCCHC9, ZCRB1, ZCWPW1, ZDHHC7, ZFAND1, ZFAND5, ZFAND6, ZFP14, ZFP36, ZFP36L2, ZFP41, ZFP69, ZFR,
ZFYVE1, ZFYVE16, ZFYVE9, ZGPAT, ZKSCAN1, ZKSCAN2, ZKSCAN8, ZMAT3, ZMAT5, ZMPSTE24, ZMYM1, ZMYM5, ZMYM6, ZMYND12, ZNF117, ZNF12, ZNF134, ZNF14, ZNF146, ZNF148, ZNF174, ZNF18, ZNF180, ZNF181, ZNF195,
ZNF197, ZNF207, ZNF212, ZNF215, ZNF22, ZNF221, ZNF224, ZNF225, ZNF226, ZNF230, ZNF239, ZNF251, ZNF26, ZNF263, ZNF266, ZNF268, ZNF271P, ZNF274, ZNF280B, ZNF280C, ZNF280D, ZNF282, ZNF283, ZNF292, ZNF300,
ZNF302, ZNF304, ZNF317, ZNF32, ZNF331, ZNF337, ZNF34, ZNF35, ZNF350, ZNF354A, ZNF354B, ZNF37A, ZNF37BP, ZNF391, ZNF394, ZNF398, ZNF408, ZNF417, ZNF420, ZNF425, ZNF426, ZNF428, ZNF432, ZNF44, ZNF449,
ZNF45, ZNF451, ZNF473, ZNF485, ZNF488, ZNF493, ZNF497, ZNF500, ZNF501, ZNF518A, ZNF518B, ZNF530, ZNF542P, ZNF543, ZNF547, ZNF548, ZNF551, ZNF554, ZNF561, ZNF562, ZNF565, ZNF566, ZNF569, ZNF570, ZNF580,
ZNF582, ZNF583, ZNF586, ZNF589, ZNF594, ZNF595, ZNF614, ZNF619, ZNF620, ZNF621, ZNF627, ZNF639, ZNF644, ZNF668, ZNF669, ZNF670, ZNF670-ZNF695, ZNF671, ZNF674, ZNF684, ZNF69, ZNF695, ZNF696, ZNF718, ZNF74,
ZNF746, ZNF75A, ZNF767P, ZNF774, ZNF780A, ZNF780B, ZNF783, ZNF785, ZNF786, ZNF791, ZNF8, ZNF805, ZNF81, ZNF815P, ZNF816, ZNF816-ZNF321P, ZNF830, ZNF850, ZNF92, ZP3, ZSCAN21, ZSCAN25, ZSCAN30, ZSCAN32, ZSCAN9,
ZSWIM6, ZSWIM7, ZYG11A
